Organism: Homo sapiens
Source: Harmonizome dataset DISEASES Text-mining Gene-Disease Association Evidence Scores
Set type: disease
Association: gene-disease associations from automated text-mining of biomedical literature
Measurement: association by text-mining

Genes (7):
REN, IL4I1, WDFY2, TBXA2R, EDNRA, ADRB2, MGAM

Gene set: perinephritis
